# Cancer stem cell, Blood, Acute Myeloid Leukemia

Organism: Homo sapiens
Source: CellMarker 2.0
Tissue: Blood
Condition: Acute Myeloid Leukemia

Marker genes (13):
- BST1 (bone marrow stromal cell antigen 1): reported as CD157; review (PMID 33188876)
- CD244 (CD244 molecule): review (PMID 33188876)
- CD34 (CD34 molecule): review (PMID 33188876)
- CD47 (CD47 molecule): review (PMID 33188876)
- CD7 (CD7 molecule): review (PMID 33188876)
- CD96 (CD96 molecule): review (PMID 33188876)
- CLEC12A (C-type lectin domain family 12 member A): reported as CLL-1; review (PMID 33188876)
- HAVCR2 (hepatitis A virus cellular receptor 2): reported as TIM3; review (PMID 33188876)
- IL-1RAP: review (PMID 33188876)
- IL2RA (interleukin 2 receptor subunit alpha): reported as CD25; review (PMID 33188876)
- IL3RA (interleukin 3 receptor subunit alpha): reported as CD123; review (PMID 33188876)
- N-cadherin: experiment (PMID 24703771)
- TEK (TEK receptor tyrosine kinase): reported as TIE-2; experiment (PMID 24703771)

Papers: N-Cadherin and Tie2 positive CD34+CD38-CD123+ leukemic stem cell populations can develop acute myeloid leukemia more effectively in NOD/SCID mice. Leukemia research 2014 (PMID 24703771) | Designing precision medicine panels for drug refractory cancers targeting cancer stemness traits. Biochimica et biophysica acta. Reviews on cancer 2020 (PMID 33188876)
